Feline calicivirus (strain Urbana): curated Gene Ontology annotations
Source: UniProt-GOA
Evidence codes: ISS sequence or structural similarity

ribonucleoside triphosphate phosphatase activity (molecular function, GO:0017111)
- ORF1 (Genome polyprotein): enables, ISS
